Relations of Homo sapiens IGLV1-47 in curated interaction databases, through Pathway Commons

IGLV1-47 interacts with IGHA1 (IntAct) [PMID 15174051]; IGHG1 (IntAct) [PMID 15174051]; IGHM (IntAct) [PMID 15174051].